Organism: Homo sapiens
Source: Harmonizome dataset DISEASES Text-mining Gene-Disease Association Evidence Scores 2025
Set type: disease
Association: gene-disease associations from automated text-mining of biomedical literature
Measurement: association by text-mining

Genes (38):
- CD34 (CD34 molecule)
- MYOG (myogenin)
- MDM2 (MDM2 proto-oncogene)
- CD99L2 (CD99 molecule like 2)
- CD99 (CD99 molecule (Xg blood group))
- KIT (KIT proto-oncogene, receptor tyrosine kinase)
- CALD1 (caldesmon 1)
- MB (myoglobin)
- SSX2 (SSX family member 2)
- MYOD1 (myogenic differentiation 1)
- GNAS (GNAS complex locus)
- CDK4 (cyclin dependent kinase 4)
- AFP (alpha fetoprotein)
- C5orf58 (chromosome 5 open reading frame 58)
- ANO1 (anoctamin 1)
- SSX4B (SSX family member 4B)
- SSX4 (SSX family member 4)
- SSX3 (SSX family member 3)
- SMTN (smoothelin)
- PECAM1 (platelet and endothelial cell adhesion molecule 1)
- SSX1 (SSX family member 1)
- CD68 (CD68 molecule)
- SS18 (SS18 subunit of BAF chromatin remodeling complex)
- PHOX2A (paired like homeobox 2A)
- SLC35E3 (solute carrier family 35 member E3)
- DICER1 (dicer 1, ribonuclease III)
- EBPL (EBP like)
- WT1 (WT1 transcription factor)
- HAPLN1 (hyaluronan and proteoglycan link protein 1)
- ZNF804B (zinc finger protein 804B)
- SSX2B (SSX family member 2B)
- CEP295 (centrosomal protein 295)
- MYH14 (myosin heavy chain 14)
- TP53 (tumor protein p53)
- THYN1 (thymocyte nuclear protein 1)
- SATB2 (SATB homeobox 2)
- CEACAM5 (CEA cell adhesion molecule 5)
- FEZ2 (fasciculation and elongation protein zeta 2)

Gene set: Mesenchymoma
